Organism: Macaca mulatta
Source: Gene Ontology annotations
Aspect: biological process
Evidence codes: IBA biological aspect of ancestor; IEA electronic annotation

Genes annotated directly (3):
- BCAP29 (B cell receptor associated protein 29): involved in, IBA
- BCAP31 (B cell receptor associated protein 31): involved in, IBA; IEA
- CCDC22 (coiled-coil domain containing 22): involved in, IBA; IEA

Genes annotated directly: involved in, IEA (15):
PYHIN1 LAPTM5 PLK1 HERPUD1 TRAF7 RNF139 FBXW7 SGTA CDK1 PTK2B SMURF1 EGF TGFB1I1 CLU L3MBTL3

Further genes annotated to more specific terms (60):
- ZER1 (zyg-11 related cell cycle regulator)
- RBX1 (ring-box 1)
- COP1 (COP1 E3 ubiquitin ligase)
- LOC720054 (heat shock 70 kDa protein 1A)
- PSEN1 (presenilin 1)
- TRIB2 (tribbles pseudokinase 2)
- SH3RF2 (SH3 domain containing ring finger 2)
- PRKN (parkin RBR E3 ubiquitin protein ligase)
- SIRT1 (sirtuin 1)
- NKD2 (NKD inhibitor of WNT signaling pathway 2)
- CBFA2T3 (CBFA2/RUNX1 partner transcriptional co-repressor 3)
- TRIB3 (tribbles pseudokinase 3)
- NUB1 (negative regulator of ubiquitin like proteins 1)
- MTOR (mechanistic target of rapamycin kinase)
- HAMP (hepcidin antimicrobial peptide)
- LRRK2 (leucine rich repeat kinase 2)
- AKT1 (AKT serine/threonine kinase 1)
- GSK3B (glycogen synthase kinase 3 beta)
- RAD23A (RAD23 homolog A, nucleotide excision repair protein)
- SOCS5 (suppressor of cytokine signaling 5)
- TF (transferrin)
- ZYG11B (zyg-11 family member B, cell cycle regulator)
- FBXW8 (F-box and WD repeat domain containing 8)
- RCHY1 (ring finger and CHY zinc finger domain containing 1)
- SIRT2 (sirtuin 2)
- TAF1 (TATA-box binding protein associated factor 1)
- AXIN1 (axin 1)
- GABARAP (GABA type A receptor-associated protein)
- CSNK1E (casein kinase 1 epsilon)
- PAQR3 (progestin and adipoQ receptor family member 3)
- PABIR2 (PABIR family member 2)
- CDC20B (cell division cycle 20B)
- RNF180 (ring finger protein 180)
- DDRGK1 (DDRGK domain containing 1)
- DAB2 (DAB adaptor protein 2)
- DDA1 (DET1 and DDB1 associated 1)
- USP5 (ubiquitin specific peptidase 5)
- MAPK9 (mitogen-activated protein kinase 9)
- PIAS1 (protein inhibitor of activated STAT 1)
- AXIN2 (axin 2)
- PABIR3 (PABIR family member 3)
- CSNK1A1 (casein kinase 1 alpha 1)
- ERF (ETS2 repressor factor)
- NOP53 (NOP53 ribosome biogenesis factor)
- TRIB1 (tribbles pseudokinase 1)
- CDC20 (cell division cycle 20)
- PSMD10 (proteasome 26S subunit, non-ATPase 10)
- GSK3A (glycogen synthase kinase 3 alpha)
- PLK3 (polo like kinase 3)
- CCDC6 (coiled-coil domain containing 6)
- DVL1 (dishevelled segment polarity protein 1)
- VCP (valosin containing protein)
- SIRT6 (sirtuin 6)
- DET1 (DET1 partner of COP1 E3 ubiquitin ligase)
- SOCS4 (suppressor of cytokine signaling 4)
- MDM2 (MDM2 proto-oncogene)
- RACK1 (receptor for activated C kinase 1)
- PRICKLE1 (prickle planar cell polarity protein 1)
- HSPBP1 (HSPA (Hsp70) binding protein 1)
- FZR1 (fizzy and cell division cycle 20 related 1)

GO term: positive regulation of ubiquitin-dependent protein catabolic process
Any process that activates or increases the frequency, rate or extent of ubiquitin-dependent protein catabolic process.
Identifier: GO:2000060
Parent terms: is a positive regulation of protein catabolic process; is a regulation of ubiquitin-dependent protein catabolic process
Regulates: positively regulates ubiquitin-dependent protein catabolic process
Child terms with annotated genes: positive regulation of proteasomal ubiquitin-dependent protein catabolic process (62)
